Autosomal recessive cerebral atrophy
Homo sapiens, Orphanet rare diseases and associated genes

A rare, genetic, neurodegenerative disorder characterized by ventriculomegaly and progressive, symmetrical atrophy of the cerebral cortex grey and white matter (sparing the midbrain, brainstem, cerebellum and infratentorial segments), manifesting in early infancy with acquired microcephaly, irritability, regression of developmental milestones, feeding difficulties, akathisia, exaggerated startle response, spasticity (fisted hands, stiff arms, leg scissoring), abnormal muscle tone with hypotonic trunk and hypertonic extremities, visual impairment and seizures.

Identifier: ORPHA:363969
Parent terms: is a Genetic neurodegenerative disease; is a Rare neurodegenerative disease

Associated genes (1):
- TMPRSS4 (transmembrane serine protease 4): disease-causing germline mutation(s), PMID:23957953
